Organism: Homo sapiens
Source: ChEA3 tissue library, osteoblast
Content: genes co-expressed with the factor in samples of this tissue

Co-expressed genes (300):
RNF169 PCM1 ERBIN ERCC6L2 PPP6R3 CEP192 LRBA CEP295 MGA UBR5 KDM5A BIRC6 USP22 KLHL11 CEP350 ZBTB20 DENND4C ZNF652 ANKRD36C JMJD1C BLTP1 TULP4 ATG2B RBM15 HERC1
ZNF782 SMG1P3 N4BP2 UTRN VPS13C USP9X TTN TNRC6B ZBED6 DST MIB1 TRIM33 AC000367.1 KANSL1L ZNF805 ALMS1 RICTOR RP11-484L7.2 EML4 MACF1 CENPC RP11-1264N5.1 LIFR LRIG2 SMG1P1
DYRK1A MTMR4 DYNC2H1 PTPN14 SHPRH BRWD1 RLIM FNIP1 ZFX ANKRD36 VPS13D STON2 TBL1XR1 PIAS2 ATL3 TIGD1 AC092881.1 HSPD1P11 ARID2 SHOC1 PHF3 HLA-DPB2 KIAA0825 POMK ADGB
HIPK3 ZNF587B LINGO3 NUDT3 KCNJ13 ZNF484 PHB1P2 ZNF292 XRN1 ICA1L ZYG11B IPO8P1 OR7E2P ANKRD36B MAPK9 CPLANE1 ZNF460 UHRF2P1 CTD-2384B9.1 USP34 CACUL1 B3GAT1 RIF1 OR7E13P CCDC171
RP4-777G9.1 USP24 HSBP1P1 ARHGAP12 HLA-Z RP11-410C4.2 CTD-2008O4.1 SP3 ELOBP4 OMG RP11-5N19.3 H4C4 RP11-277I20.2 RAB37 RO60 SNRPGP18 RC3H1 CHCHD4P5 GAPVD1 TCP11L2 ZNF451 RTL1 MED13 SLC30A7 ANKRD28
DCAF16 SMG1P4 ECPAS TAS2R9 ILF2P1 AP000769.1 KMT2C KLHL24 NFU1P2 RP11-124L9.1 AC016549.1 TAS2R30 RPL36AP48 TRAPPC2P2 MARK2P8 RIMKLBP2 NIP7P3 PIKFYVE VNN3P FRS2 SLC25A47P1 GCSAML AC005086.3 RP11-81B10.2 AC004945.1
DPY19L1P1 BMS1P22 HAPSTR1 RPS16P5 PDS5A RP11-176H8.1 RPS3AP42 AP000857.2 GPR22 MTRNR2L10 MCM9 TMEM14EP RP11-170N16.2 STXBP5 RP11-3K24.3 PRR13P1 TIAM2 CEP85L CCDC7 OR3D1P EPM2AIP1 FAM204CP RPS26P5 RP11-144O23.22 AC083875.2
CAND1 RALGAPA1P1 SNX2P2 RSU1P3 WASHC4 RP11-666A8.11 CTB-159G17.4 DSEL INO80D RP1-102G20.4 NKX2-3 RP11-21M7.2 RIMBP3C GPR137C TTC34 APOBEC4 MTRNR2L1 RP11-613M10.8 H2AC21 RP11-272L13.4 SMG1 EYA1 ATM RP11-453N18.1 ANGEL2
DUTP7 CSNK1A1 AP3B2 ACAP2 MTRNR2L12 RP11-532F6.2 AL358113.1 NRIP1 PLCG2 TRPM7 USP32 POU5F2 RP11-201O14.1 H2AC20 H4C2 DSE MTRNR2L13 RP11-157K17.5 COX6CP14 ZNF442 RP13-461N9.2 H2AC4 APLF H4C5 EIF4E2P1
AC093084.1 RP11-767L7.2 PSAPL1 SLCO4C1 PSMD10P1 ZNF490 SPATA31G1 CTB-20D2.1 H1-5 HNRNPA1P68 HECA APPL1 ZNF280C DMXL1 SUMO2P14 BICC1 PARGP1 RP11-317B17.4 TRIM17 NBAS CATSPERT RP11-272L13.2 APOL6 H2AC7 RP11-673D15.7
RP11-307N16.6 INSIG1 AC007327.6 UBE4A EIF2S3 ZNF141 RP11-397P13.6 RP11-393I2.2 PRDM5 TRAJ5 MRPL37P1 PTPRQ H2AC15 RPL18P10 RP11-525G12.1 ZNF407 CTC-527H23.1 DNAH7 RP11-2J18.1 RP11-454F8.2 RP11-631M6.3 AC074375.1 RP11-420B22.2 BAZ2B RP11-687F6.4
ZSCAN23 RP1-27C22.1 TDRD3 RP5-916O11.3 ANKRD44 BMS1P7 MTRNR2L8 RP3-453I5.2 ZBTB44 LCOR RBM12B PALS2 ZNF808 RP11-430H12.2 SETX KATNBL1P2 PAN3 DAOA BLID PCNAP1 KCND2 ZNF776 HUWE1 FMO3 GPATCH2

Transcription factor: POU2F1 (POU class 2 homeobox 1)
